Organism: Homo sapiens
Source: Alliance of Genome Resources disease annotations
Evidence codes: IAGP association of genotype and phenotype; IEA electronic annotation

Associated genes (4):
- FGD1 (FYVE, RhoGEF and PH domain containing 1): implicated via orthology, IEA based on exc-5 (Cel) | implicated, IAGP PMID:7954831; IAGP PMID:20082460; IAGP PMID:23211637; 2 more
- FGD2 (FYVE, RhoGEF and PH domain containing 2): implicated via orthology, IEA based on exc-5 (Cel)
- FGD3 (FYVE, RhoGEF and PH domain containing 3): implicated via orthology, IEA based on exc-5 (Cel)
- FGD4 (FYVE, RhoGEF and PH domain containing 4): implicated via orthology, IEA based on exc-5 (Cel)

Disease: X-linked Aarskog syndrome
A syndromic X-linked intellectual disability affects a person's height, muscles, skeleton, genitals, and appearance of the face.
Identifier: DOID:6683
Synonyms: Greig's syndrome
Parent terms: is a syndromic X-linked intellectual disability; is a X-linked recessive disease; is a Aarskog syndrome
